Long toe
Homo sapiens, DisGeNET, all sources

UMLS: C3150613
Class: Finding

Score 0.1 to 0.3 (24):
- BRAF (B-Raf proto-oncogene, serine/threonine kinase)
- COL6A1 (collagen type VI alpha 1 chain)
- COL6A2 (collagen type VI alpha 2 chain)
- COL6A3 (collagen type VI alpha 3 chain)
- COL12A1 (collagen type XII alpha 1 chain)
- CPT2 (carnitine palmitoyltransferase 2)
- FBN1 (fibrillin 1)
- FBN2 (fibrillin 2)
- KIF2A (kinesin family member 2A)
- NFIX (nuclear factor I X)
- PTPN11 (protein tyrosine phosphatase non-receptor type 11)
- SMS (spermine synthase)
- TBX4 (T-box transcription factor 4)
- TMEM94 (transmembrane protein 94)
- POLR3A (RNA polymerase III subunit A)
- B4GALT7 (beta-1,4-galactosyltransferase 7)
- PUF60 (poly(U) binding splicing factor 60)
- PHF8 (PHD finger protein 8)
- DIMT1 (DIM1 rRNA methyltransferase and ribosome maturation factor)
- NSDHL (NAD(P) dependent 3-beta-hydroxysteroid dehydrogenase NSDHL)
- GATAD2B (GATA zinc finger domain containing 2B)
- ARID1B (AT-rich interaction domain 1B)
- XYLT2 (xylosyltransferase 2)
- TRAF7 (TNF receptor associated factor 7)
